Organism: Rattus norvegicus
Source: Alliance of Genome Resources disease annotations
Evidence codes: IEA electronic annotation

Associated genes (1):
- Srd5a3 (steroid 5 alpha-reductase 3): implicated via orthology, IEA based on SRD5A3 (Hsa)

Disease: Kahrizi syndrome
A syndrome that is characterized by mental retardation, cataracts, coloboma, kyphosis, and coarse facial features and has material basis in mutation in the SRD5A3 gene.
Identifier: DOID:0050807
Synonyms: intellectual disability-cataract-coloboma-kyphosis syndrome; intellectual disability, Kahrizi type; KHRZ; mental retardation, cataract, coloboma, and kyphosis, autosomal recessive
Parent terms: is a autosomal recessive disease; is a intellectual disability; is a coloboma; is a syndrome; is a kyphosis; is a cataract; is a Facies
